Organism: Homo sapiens
Source: Harmonizome dataset DisGeNET Gene-Phenotype Associations
Set type: phenotype
Association: gene-phenotype associations curated from genetic association studies
Measurement: genetic association by data aggregation from genome-wide association and other genetic association studies

Genes (12):
SALL1, NF2, KCNH1, FGFRL1, LETM1, NSD2, CPLX1, CTBP1, PCNT, RPS6KA3, MAP3K7, HOXA13

Gene list: Pseudoepiphyses
Link: https://www.disgenet.org/browser/0/1/0/C1841685
